Organism: Nakaseomyces glabratus CBS 138
Source: Gene Ontology annotations
Aspect: cellular component
Evidence codes: IEA electronic annotation

Genes annotated directly (1):
- CAGL0M11110g: part of, IEA

GO term: preribosome, small subunit precursor
A preribosomal complex consisting of 20S pre-rRNA, ribosomal proteins including late-associating small subunit proteins, and associated proteins; a precursor of the eukaryotic cytoplasmic small ribosomal subunit.
Identifier: GO:0030688
Parent terms: is a preribosome
